Disease: homocystinuria
Species: Mus musculus
Database: Rat Genome Database disease ontology annotations
Description: An amino acid metabolic disorder that involves an accumulation of homocysteine in the serum and an increased excretion of homocysteine in the urine.
Identifier: DOID:9263
Synonyms: CBS Deficiencies; CBS Deficiency; CBS-RELATED CONDITION; CLASSIC HOMOCYSTINURIA; Cystathionine Beta Synthase Deficiency; Cystathionine beta Synthase Deficiency Disease
Parent terms: is a connective tissue disease; is a Metabolic Brain Diseases, Inborn; is a amino acid metabolic disorder; is a hyperhomocysteinemia
Child terms with annotated genes: Methylenetetrahydrofolate Reductase Deficiency (5); Homocystinuria, Pyridoxine-Responsive (1); Methylmalonic Aciduria and Homocystinuria (9); Homocystinuria-Megaloblastic Anemia (4)
Evidence codes: IAGP association of genotype and phenotype; ISO sequence orthology

Genes annotated directly (7):
- Cbs (cystathionine beta-synthase): IAGP from MouseDO; ISO from CTD; ISO from OMIM; 2 more
- Fbn1 (fibrillin 1): ISO from ClinVar PMID:17253931
- Krtap10-23 (keratin associated protein 10-23): ISO from ClinVar PMID:10338090
- Mmadhc (methylmalonic aciduria (cobalamin deficiency) cblD type, with homocystinuria): ISO from ClinVar PMID:18385497
- Mtr (5-methyltetrahydrofolate-homocysteine methyltransferase): ISO from ClinVar PMID:12068375
- Mtrr (5-methyltetrahydrofolate-homocysteine methyltransferase reductase): ISO from CTD PMID:12555939; ISO PMID:15714522
- Pkhd1 (polycystic kidney and hepatic disease 1): ISO from ClinVar PMID:25741868

Further genes annotated to more specific terms (13):
Abcd4, Gfap, Hcfc1, Lmbrd1, Mmachc, Mthfr, Per3, Polg, Prdx1, Snrnp200, Tbce, Thap11, Tsen54
